# KAT2A (lysine acetyltransferase 2A)

Organism: Homo sapiens
Source: ChIP-Atlas target genes
Method: ChIP-seq peaks within 1 kb of the transcription start site, averaged over public experiments; at most 1,000 genes are listed

Genes ranked by mean peak score (1000):
MTRNR2L8, MTRNR2L2, CSNK1D, UBE2I, SNRPB, RPL5, TTI2, FGF1, WDR74, ANK1, RNPS1, DDX39B, POLDIP3, NUCKS1, LY6K, HRH1, ATAD2, H4C15, H4C14, RPS3, SCRIB, FAM86B1, SIRT1, ACTA2, PUM1,
RPS3A, C12orf57, KCNMA1, UNC5D, NOLC1, CAV1, H2BC18, CLCF1, EXOSC6, DVL2, RBL1, THOC6, HCFC1R1, RPS20, SIX5, NEBL, MRPS28, PCM1, RPL11, SCAMP3, RPL35, ARPC5L, UCKL1, GBA1, FLOT1,
RRM2B, CCAR2, NNMT, SYNC, KHDRBS1, PCBP2, RPL6, CDK4, H4C8, RPL29, SYTL2, PRIM2, ITGB3BP, EFCAB7, PA2G4, PEX2, NUDCD1, UCHL5, RO60, NBN, SMIM14, PPP1R3C, CCDC80, CAPN2, WWTR1,
MRPL24, EIF4G3, CPA4, TMEM18, DNAJC9, S100A2, C20orf141, EEPD1, CDC7, ZC3H10, OSMR, CCNT1, CDKN2B, CELSR3, SLC25A32, DCAF13, CEMP1, SRRT, VIRMA, TIMM13, CYCS, ZBED8, RPS7, TCF7, TRIM28,
RFX3, EIF4A1, RPS6, RIN1, VNN2, RPS16, TLN1, CREB3, DNAJB12, H2BC21, H2AC20, TPT1, C19orf48P, CHI3L2, ADAMTS10, PLK3, RPS15, H1-2, NAMPT, RRAS, TESK1, MCM3, GPAA1, PPP6R1, UTP23,
DHDDS, RPL37, NDUFS7, PRAF2, UBE2R2, FBXO5, STARD13, RNF139, TRIB1, ZSCAN22, KAT6A, COMMD1, CCT4, CLTA, GET4, RMND1, DCPH1, LARP1, TMEM39B, CCT7, MED11, SPHK2, RPL18, TPR, RPS14,
ODR4, RGL2, TRIP6, GCNT2, NAPA, RIMOC1, CLIC4, NQO1, ALDOA, NEURL4, MYPN, SETD5, OTUD6B, TUSC1, ZBTB45, PMF1-BGLAP, PMF1, SLC35E2A, TNC, CREB5, TMEM68, TGS1, MRPL53, SLC3A2, CCNI,
ESYT1, HHIPL2, POLR3G, MBLAC2, TM2D2, ADAM9, MAK16, IFRD2, DDX41, ATP6V1C1, ZMAT2, CALD1, FAM133B, MTHFR, H2AC19, H2AC18, CLCN6, H3C15, H3C14, TPM1, SRCAP, LOC730183, GPR137, INTS4, GPRC5A,
CFAP418, TMTC3, CEP290, PHF1, ARRB2, EMD, PRKDC, MCM4, E2F3, SECISBP2, WBP4, ELF1, EIF3D, WAC, MSL2, CHMP2A, VPS28, H4C12, MDM4, POLE3, C9orf43, THG1L, STAT2, UNK, CCN5,
OGG1, NCOA2, H2AC21, RPS26, SRSF10, ELP5, CTDNEP1, CZIB, ZNF687, TSLIG1, RBBP4, USPL1, HMGB1, WDFY2, PCNA, TMED4, CDKL3, TBC1D31, MEF2C, MACIR, DDAH2, TOR1AIP1, MRPS16, OVCA2, ASAH1,
CRLS1, TATDN1, NDUFB9, AURKAIP1, TRIM16L, MGAT1, BAG6, SHBG, FXR2, CCDC59, TTC33, SREK1, EIF4A2, YTHDF3, SEC22C, NKTR, RECQL, GOLT1B, ITGB1, HBP1, MIER1, APTX, RPL3, AP2S1, EEF1A1,
ZNF286A, CHMP7, THAP1, PHF23, CFH, PABPN1, LAGE3, TAOK2, DNAI4, SYS1, FAF1, VCL, HRCT1, IMPA1, DHRS3, CCDC107, CLTC, WASHC5, NSMCE2, PUM3, BOD1, TRDMT1, HNRNPA0, BRIX1, LTBP1,
CHMP5, BAG1, RBX1, ZFAND1, SPATA24, HAX1, ASPH, SEMA3C, CNTRL, SLC25A28, HNRNPH1, PABPC1, RC3H2, RAD52, STK3, FAAP20, SLC25A42, SYCE2, FBXO46, GLIPR1, ZNF497, YWHAE, RANBP3, HDAC9, EIF3E,
SLC39A14, CTNNAL1, TFPT, PRPF31, TIMM23, NTAQ1, SLC33A1, POLR2J3, CCDC102B, DNAJC16, SLC35A4, APBB3, TMEM179B, KBTBD7, ZNF274, C5, MIB2, ELP3, ILF3, ZBTB4, POLR2A, NKIRAS1, TMEM115, TIMELESS, RPL32,
H2BC8, H2AC8, YJU2B, WDPCP, MDH1, COPS7A, RPL9, LIAS, RPL27, FADS2, CDK8, POLR2H, ACAD9, PRKCSH, ODAD3, BACC1, NFX1, NUF2, CDK13, OGA, TAF9, RAD17, AK6, DELE1, CDKN2A,
SRFBP1, STK40, KRABD2, TARS1, SF1, ABCF1, PLTP, BHLHE40, H4C11, PC, SAC3D1, METTL13, B3GALNT2, SRSF11, DCLRE1B, AP4B1, EXOSC4, RPL35A, DRC9, STARD4, NUP214, ELOC, PAXBP1, UBE2B, MAP1B,
MCM7, AP4M1, CSNK1A1, CDC25A, PKN2, ABCC10, PEX39, MRPL48, CUL7, GTF2H4, GSPT1, RBIS, SCNM1, LYSMD1, SRSF1, LONP1, CATSPERD, NUP155, NAPRT, KLHL9, UBTD1, MMS19, POMT2, MTF2, GSTZ1,
VPS45, CDK11A, RPL17-C18orf32, RPL17, ITFG2, FBXL19, ETF1, HNRNPD, ZNF251, DNAJA1, NIBAN2, USP32, RTF2, HIBADH, ZC3H3, KIFC1, ARL6IP1, TOE1, MUTYH, HMGB2, POLR3D, ANKRD28, GPN2, HNRNPR, RPL15,
CDC73, AHCY, RASSF1, ZNF8, ARMC1, ATG10, RPS12, RAD23A, MLF2, ZNG1E, CARS2, PARP2, AMIGO3, AVPI1, ZNF446, MYOF, SYNGR4, FDPS, CHD3, MGST3, SH3BP4, PTBP1, GSN, CCDC90B, JUN,
RAB5B, PTPN23, PHLDA1, RPL36, POLR3B, TMEM222, CKS2, RWDD1, GFM1, TFAM, DBP, DPY19L4, CIPC, AXL, TOPORS, TZMP1, NOP16, NACA, HIGD2A, H4C3, FANCG, SDHB, HIKESHI, BANP, LOXL2,
MSANTD3, MICU1, ODAD1, ABCD3, PDIA4, DR1, MYCBP, UQCRB, MARS1, LYSMD3, BEST3, ARHGAP9, SCAF1, ZNF410, ATAD3A, SLC45A4, DRC8, LIFR, CCDC174, CFAP20, RAD21, EEF1G, CENPH, STT3B, DSTYK,
TCF19, KDM4C, CYP51A1, CCHCR1, ZNF337, THRAP3, IARS1, DKKL1, ATP5MC2, FAM86B2, APEH, RPS8, RAD23B, HSPA9, RELL1, PYGO2, LOC101928120, SLC35A5, SIRT4, IFT74, ATG3, TMEM59, PDP1, HBS1L, EMC2,
SLC25A45, GPR39, RAD54L, ZNF280C, TMEM138, PPP2CA, CYB561A3, CHEK1, BOLA1, CDC23, CDS2, YARS1, S100PBP, RAPGEF6, COL12A1, UMAD1, GOLGA7, PPRC1, PANK4, MFN2, HSPA8, PLAA, MNT, SNRNP70, TOMM40,
USP1, RCAN1, RABGGTB, SPAG7, NME1-NME2, NME1, MAF1, KRR1, LOC112694756, SMU1, LUC7L2, E4F1, GM2A, ZNF335, IDI1, RPL13A, ATP2B1, FMR1, ATG4C, S100A10, MRPL15, RALBP1, PPIP5K2, GIN1, KRT80,
ZSWIM9, TXNDC11, LIG1, C2orf42, SKP2, LMBRD2, CCNL1, WDR62, THAP8, KPNB1, PKD1, CDKN2D, IKBKG, IFRD1, CALM2, PNPLA8, RPS24, FAM168A, LMNA, NWD1, SFXN2, ARL3, SETD3, ENOX2, CCNK,
RNASEH2A, H2AZ2, SFR1, RFFL, GINS3, PEMT, DDX23, SACM1L, MAP3K7CL, NXF1, SEC31A, EYA1, KIF2C, HACL1, BTD, CAPS2, RPL7, RDH10, RRS1, PSAP, CAP1, ZNG1C, LRP6, MAGOH, NEURL2,
CTSA, FASTKD4, RGL1, DECR2, CDK5RAP2, ARPC5, INTS10, CEP63, ANAPC13, LAMC1, H2BC4, H2AC6, VPS26C, SRA1, SH2D3C, ZCCHC3, RNF19A, LPCAT3, LGALS1, SCD, HPS5, GTF2H1, C1orf159, NANP, MAZ,
PPP1R18, MYBL1, THAP9, NUCB1, IPO4, MIDEAS, PIK3R1, NAA38, KCTD9, CYB5D1, CDCA2, STAT3, NR2C2AP, TMEM230, SNX5, PPME1, NUP107, MGME1, C2CD3, ASH2L, SNX8, RPS29, UBR5, PNRC1, STARD9,
SRP9, UBAP2L, TMEM65, LTAP1, TMEM14B, PCNX4, GPSM3, KIF22, CUTC, COX15, DGAT1, G6PD, RPL34, VCP, SGF29, POLA1, ATR, ZNF706, PDAP1, MYH9, BUD31, NUDT9, NDST1, ZNF865, RPL12,
LRSAM1, SLC25A35, POLR2K, PARK7, MLH1, EPM2AIP1, SKIDA1, THUMPD3, RAB5A, EFHB, LMBR1, ZNF524, ZNF3, FIZ1, ZNF584, H4C2, TSTD2, NCBP1, UQCC5, PRRC2A, PFKFB4, RPL7A, MED22, PLPP5, SDE2,
MUC1, HMGN2, SLC12A2, ZNF292, MMACHC, EEF2KMT, CCDC163, POLG, CREBZF, ARHGEF1, XPC, RAB7B, LSM3, CSKMT, C11orf98, BAZ2A, SPATA1, GNG5, PTGES3, EED, PRDX1, FNTA, DNAJB4, UPF2, ALDH3A2,
MAML1, YWHAB, NT5C3A, H1-3, ETFDH, C4orf46, RSU1, POFUT3, TFB1M, UTP11, HERC4, PRR14, FEM1A, ZBTB38, LDHA, ZBTB26, RFC1, DIAPH1, RRP9, PARP3, VPS52, U2AF2, TNKS, RPS18, MICALL1,
POFUT4, M6PR, KLRG1, TDG, HMCES, RPL30, GINS4, PPP1R11, MDC1, NBPF1, SART1, H3C13, WDR5B, B3GAT3, BRD2, PSMB6, INTS7, FBXW11, DTL, DPH5, PLEKHG4, KBTBD2, ZNF460, NFYC, CNTLN,
GSTO2, BAZ1B, SP4, GGPS1, ARID4B, COXFA4, CANX, MTBP, MRPL13, CIAO3, GBE1, KLHL27, TMED7-TICAM2, TMED7, RPL21, YTHDF2, UBB, SRSF2, MFSD11, ZNF7, RPS15A, PPP1R12C, FAABTP, PLD3, GRPEL2,
C19orf47, RPL8, DCAF10, CLASRP, CHD8, PHKG2, ITPR1, ZBTB35, AGXT2, PAFAH2, EIF1, CHCHD3, TMEM9, CLDND1, STAU1, RPL13, ARID5B, NRDC, AAAS, BMERB1, ZZZ3, RAB8A, RBM12B, ATXN2L, ZNF76,
NREP, TIMM21, PKD1L2, FBXO15, MAD2L1BP, CYB561D1, VPS37A, CNOT7, BNIP3L, SCAF11, GTPBP2, ABCF3, FMC1-LUC7L2, FMC1, ZWINT, METTL1, INTS9, HOXC13, HMBOX1, EEF1AKMT3, TAF13, STMN1, WARS2, SNAPC3, MTMR14,
LOC730098, SYNPO, FNIP1, TRAPPC3, NRSN2, ILF2, BRPF1, NRAS, GNB2, ZNF547, TRAPPC2B, ZNF471, CIC, ZBTB5, ERI1, TMEM161B, RPS5, RPL24, ACER2, ZNF444, MATR3, DNA2, PROSER3, HSPB6, DMRTA1,
METTL18, KBTBD6, FIRRM, SKIC2, NELFE, ATF3, AGAP11, AFAP1, PSMD4, CSNK1G3, CAND1, ZNF34, LAMP1, COA6, RBPJ, PRKAG1, KLHL12, NUMBL, MTHFD1, MAPK1IP1L, SLC33A2, SMAD7, MRPS24, EIF2S2, ZBTB37,
XPO1, SEC24C, KDM3A, CARNMT1, TRAPPC4, RPS25, TMEM209, NVL, S100A4, POLD1, GANAB, POLK, CERT1, SMG5, H2BC5, UGDH, AGPAT5, GRHPR, MYADM, ELP6, ZNF185, AKAP11, PANK2, ZNG1F, MEN1,
LIPA, CDC6, CCDC9, CCDC24, BSDC1, H2BC12, H2AC12, EIF5A, RABIF, RAB1B, HUS1, DFFA, CNOT8, NPC1, MAP2K7, GORASP2, TSPAN31, USP42, SURF6, SF3B4, ITGB8, RIPK2, RBM27, POT1, ACTL6A
